Organism: Mus musculus
Source: MSigDB 2026.2.Mm, GO biological process

Members (15):
- Cbs (cystathionine beta-synthase)
- Cygb (cytoglobin)
- Ddah1 (dimethylarginine dimethylaminohydrolase 1)
- Gm45837
- Gucy1a1 (guanylate cyclase 1, soluble, alpha 1)
- Gucy1a2 (guanylate cyclase 1, soluble, alpha 2)
- Kdr (kinase insert domain protein receptor)
- Nos3 (nitric oxide synthase 3, endothelial cell)
- Pde5a (phosphodiesterase 5A, cGMP-specific)
- Rln1 (relaxin 1)
- Scarb1 (scavenger receptor class B, member 1)
- Spink1 (serine peptidase inhibitor, Kazal type 1)
- Spr (sepiapterin reductase)
- Thbs1 (thrombospondin 1)
- Vegfa (vascular endothelial growth factor A)

Gene set: GOBP_REGULATION_OF_NITRIC_OXIDE_CGMP_MEDIATED_SIGNAL_TRANSDUCTION
regulation of nitric oxide-cGMP mediated signal transduction
Exact source: GO:0141149
